Lhx1
Mus musculus, miEAA, miRTarBase mature

microRNAs (2):
- mmu-miR-149-5p
- mmu-miR-30e-5p
